PMC4848212-NIHMS692627-supplement-1.docx-5-Supplementary Table 6 COPDGene AA Top SNPs Associated With BDRBASE 1 TEAD1
Homo sapiens, Enrichr library Rummagene transcription factors

Study: PMC4848212
Set type: gene sets mined from supplementary tables of open-access papers
Resource: https://rummagene.com/

Genes (11):
- ABCA1 (ATP binding cassette subfamily A member 1)
- CDH13 (cadherin 13)
- ELOVL2 (ELOVL fatty acid elongase 2)
- GRXCR1 (glutaredoxin and cysteine rich domain containing 1)
- INPP5D (inositol polyphosphate-5-phosphatase D)
- LCP2 (lymphocyte cytosolic protein 2)
- SALL3 (spalt like transcription factor 3)
- SGCD (sarcoglycan delta)
- SYCP2L (synaptonemal complex protein 2 like)
- TFAP2B (transcription factor AP-2 beta)
- TRAM1L1 (translocation associated membrane protein 1 like 1)
